# nemaline myopathy 11

Organism: Mus musculus
Source: Rat Genome Database disease ontology annotations
Evidence codes: IAGP association of genotype and phenotype; ISO sequence orthology

A nemaline myopathy characterized by onset of slowly progressive muscle weakness in the first decade of life that has material basis in homozygous or compound heterozygous mutation in the MYPN gene on chromosome 10q21.

Genes annotated directly (1):
- Mypn (myopalladin): IAGP from MouseDO; ISO from OMIM; ISO from ClinVar PMID:17576681

Identifier: DOID:0110933
Synonyms: CMYO24; CMYP4; congenital myopathy 24; MYPN-related myopathy; NEM11; nemaline myopathy 11, autosomal recessive
Parent terms: is a autosomal recessive disease; is a nemaline myopathy
